Organism: Rattus norvegicus
Source: Gene Ontology annotations
Aspect: biological process
Further genes annotated only to more specific terms: 366
Evidence codes: IBA biological aspect of ancestor; IEA electronic annotation; IEP expression pattern; ISO sequence orthology; ISS sequence or structural similarity

Genes annotated directly (12):
- Ahr (aryl hydrocarbon receptor): involved in, ISO
- Aimp1 (aminoacyl tRNA synthetase complex-interacting multifunctional protein 1): involved in, IEP PMID:14732363
- Col4a1 (collagen type IV alpha 1 chain): involved in, IEA; ISO
- Efnb2 (ephrin B2): acts upstream of or within, ISO | involved in, IEA
- Epha2 (Eph receptor A2): acts upstream of or within, ISO | involved in, IEA
- Foxn1 (forkhead box N1): involved in, IEA; ISO
- Gdf2 (growth differentiation factor 2): involved in, IEA; ISO
- Lama1 (laminin subunit alpha 1): involved in, IBA
- Lox (lysyl oxidase): involved in, ISS; IEA; ISO
- Rasa1 (RAS p21 protein activator 1): involved in, ISO
- Serpinf2 (serpin family F member 2): involved in, ISO
- Thbs1 (thrombospondin 1): acts upstream of or within, ISO | involved in, IEA

Genes annotated directly: acts upstream of or within, ISO (22):
Sos1, Shb, Meis1, Gja1, Acvrl1, Hif1a, Tbx1, Angpt2, Nedd4, Fgf10, Pdgfb, Amot, Mrtfb, Etv2, Cdh2, Edn1, Fgfr1, Slc1a1, Itga7, Vegfa, Nr2f2, Lrp5

Genes annotated directly: involved in, ISS; ISO (4):
- Flt4 (Fms related receptor tyrosine kinase 4)
- Syk (spleen associated tyrosine kinase)
- Cyp1b1 (cytochrome P450, family 1, subfamily b, polypeptide 1)
- Flt1 (Fms related receptor tyrosine kinase 1)

GO term: blood vessel morphogenesis
The process in which the anatomical structures of blood vessels are generated and organized. The blood vessel is the vasculature carrying blood.
Identifier: GO:0048514
Parent terms: is a tube morphogenesis; part of blood vessel development
Child terms with annotated genes: angiogenesis (283); vasculogenesis (86); angioblast cell migration (1); artery morphogenesis (75); venous blood vessel morphogenesis (12); coronary vasculature morphogenesis (18); retinal blood vessel morphogenesis (6); glomerulus vasculature morphogenesis (6); blood vessel lumenization (2); apoptotic process involved in blood vessel morphogenesis (6)
